LRRK1 (Homo sapiens): relations recorded in curated interaction databases

LRRK1 interacts with ABL1 (IntAct/BioGRID) [PMID 20697350, 24947832, 29513927]; ACTN4 (IntAct) [PMID 24947832]; ASAP1 (BioGRID) [PMID 20697350]; BAG1 (IntAct/BioGRID) [PMID 24947832, 29513927]; BAG2 (IntAct/BioGRID) [PMID 24947832, 29513927]; BAG3 (IntAct/BioGRID) [PMID 24947832, 29513927]; BAG5 (IntAct/BioGRID) [PMID 24510904, 24947832, 29513927]; BCR (IntAct/BioGRID) [PMID 20697350]; BLOC1S5 (IntAct/BioGRID) [PMID 24947832, 29513927]; BRCA1 (BioGRID) [PMID 26831064]; C11orf52 (BioGRID) [PMID 29513927]; C9orf163 (IntAct/BioGRID) [PMID 17353931]; CACYBP (IntAct/BioGRID) [PMID 32707033]; CBLB (IntAct/BioGRID) [PMID 24947832, 29513927]; CCDC6 (BioGRID) [PMID 29513927]; CCL21 (IntAct/BioGRID) [PMID 24947832, 29513927]; CCT2 (IntAct/BioGRID) [PMID 20697350, 32707033]; CCT3 (IntAct/BioGRID) [PMID 32707033]; CCT4 (IntAct/BioGRID) [PMID 32707033]; CCT5 (IntAct/BioGRID) [PMID 32707033]; CCT6A (IntAct/BioGRID) [PMID 32707033]; CCT7 (IntAct/BioGRID) [PMID 32707033]; CCT8 (IntAct/BioGRID) [PMID 32707033]; CD2BP2 (IntAct/BioGRID) [PMID 24947832, 29513927]; CDC37 (BioGRID) [PMID 20697350].
LRRK1 interacts with CDC42EP3 (IntAct/BioGRID) [PMID 24947832, 29513927]; CDK1 (BioGRID) [PMID 26192437]; CDK5RAP2 (IntAct/DIP/BioGRID) [PMID 26192437]; CHGB (IntAct/BioGRID) [PMID 24947832, 29513927]; CIMIP4 (IntAct/BioGRID) [PMID 24947832, 29513927]; CKAP2 (IntAct/BioGRID) [PMID 24947832, 29513927]; CLVS1 (IntAct/BioGRID) [PMID 24947832, 29513927]; CPLX3 (BioGRID) [PMID 29513927]; CUL3 (BioGRID) [PMID 25011449]; CWC15 (IntAct/BioGRID) [PMID 24947832, 29513927]; DAPK1 (IntAct/BioGRID) [PMID 19712061]; DBN1 (IntAct) [PMID 24947832]; DNAJA1 (BioGRID) [PMID 20697350]; DOK3 (BioGRID) [PMID 20697350]; ECHS1 (IntAct/BioGRID) [PMID 24947832, 29513927]; EGFR (IntAct/BioGRID) [PMID 24947832, 28065597, 29513927]; ENKUR (BioGRID) [PMID 29513927]; EPHA8 (IntAct/BioGRID) [PMID 24947832, 29513927]; ERC1 (IntAct/BioGRID) [PMID 32707033]; FAM184A (BioGRID) [PMID 29513927]; FBXL14 (BioGRID) [PMID 29513927]; FGFR2 (IntAct/BioGRID) [PMID 24947832, 29513927]; FKBP5 (BioGRID) [PMID 20697350]; FLT4 (IntAct/BioGRID) [PMID 24947832, 29513927]; FOXP1 (IntAct/BioGRID) [PMID 24947832, 29513927].
LRRK1 interacts with GAB2 (BioGRID) [PMID 20697350]; GAK (IntAct/BioGRID) [PMID 24947832, 29513927]; GNAZ (IntAct/BioGRID) [PMID 24947832, 29513927]; GPBP1L1 (IntAct/BioGRID) [PMID 24947832, 29513927]; GRB2 (IntAct/BioGRID) [PMID 19380743, 20697350, 24947832, 31980649]; HNRNPK (IntAct/BioGRID) [PMID 20697350]; HSP90AA1 (IntAct/BioGRID) [PMID 29519959, 32707033]; HSP90AB1 (IntAct/BioGRID) [PMID 24947832, 32707033]; HSPA8 (IntAct/BioGRID) [PMID 24510904, 24947832]; INPP5D (BioGRID) [PMID 20697350]; INPPL1 (BioGRID) [PMID 20697350]; ITCH (IntAct/BioGRID) [PMID 24947832, 29513927]; ITGAV (IntAct) [PMID 32814053]; KIAA1217 (IntAct) [PMID 24947832]; KIF20A (BioGRID) [PMID 29513927]; LMAN1L (IntAct) [PMID 24947832]; LRRK2 (IntAct/BioGRID) [PMID 19712061, 20144646]; LYZ (IntAct/BioGRID) [PMID 17353931]; MAP4K1 (BioGRID) [PMID 20697350]; MATK (IntAct/BioGRID) [PMID 24947832, 29513927]; MICAL1 (IntAct) [PMID 20697350]; MTG1 (BioGRID) [PMID 29513927]; MYZAP (BioGRID) [PMID 29513927]; NAP1L1 (BioGRID) [PMID 20697350]; NEDD4 (BioGRID) [PMID 20697350].
LRRK1 interacts with NEK1 (IntAct/BioGRID) [PMID 24947832, 29513927]; NUDT16L1 (IntAct/BioGRID) [PMID 24947832, 29513927]; ODF2 (IntAct/BioGRID) [PMID 24947832, 29513927]; PAK4 (IntAct/BioGRID) [PMID 17353931]; PAK6 (IntAct/BioGRID) [PMID 24947832, 29513927]; PAX5 (BioGRID) [PMID 29513927]; PCM1 (BioGRID) [PMID 29513927]; PDCD4 (IntAct/BioGRID) [PMID 24947832, 29513927]; PLK1 (IntAct/DIP/BioGRID) [PMID 26192437, 29513927]; POLR2M (IntAct/BioGRID) [PMID 24947832, 29513927]; PPM1B (BioGRID) [PMID 26344197]; PPP5C (IntAct/BioGRID) [PMID 32707033]; PTPN11 (BioGRID) [PMID 20697350]; RAB29 (BioGRID) [PMID 29513927]; RET (IntAct/BioGRID) [PMID 24947832, 29513927]; RIMS1 (IntAct/BioGRID) [PMID 17353931]; RPLP1 (IntAct) [PMID 24947832]; RSU1 (BioGRID) [PMID 20697350]; S100A8 (IntAct/BioGRID) [PMID 17353931]; SCEL (IntAct/BioGRID) [PMID 24947832, 29513927]; SH2D2A (BioGRID) [PMID 29513927]; SH3GLB2 (IntAct/BioGRID) [PMID 32707033]; SHC1 (IntAct/BioGRID) [PMID 20697350, 24947832, 31980649]; SNX21 (IntAct/BioGRID) [PMID 24947832, 29513927]; SNX9 (IntAct/BioGRID) [PMID 24947832, 29513927].
LRRK1 interacts with SOS1 (BioGRID) [PMID 20697350]; SOS2 (BioGRID) [PMID 20697350]; SPTAN1 (IntAct) [PMID 24947832]; SPTBN1 (IntAct) [PMID 24947832]; SQSTM1 (IntAct/BioGRID) [PMID 29519959]; STUB1 (IntAct/BioGRID) [PMID 24947832, 29513927]; SUGT1 (IntAct/BioGRID) [PMID 32707033]; TCF25 (IntAct/BioGRID) [PMID 24947832, 29513927]; TCP1 (IntAct/BioGRID) [PMID 32707033]; TEC (BioGRID) [PMID 29513927]; TIRAP (IntAct/BioGRID) [PMID 24947832, 29513927]; TOP3B (BioGRID) [PMID 35748872]; TRMT112 (IntAct) [PMID 24947832]; TUBB (IntAct) [PMID 24947832]; TUBB4B (IntAct) [PMID 24947832]; VAPA (BioGRID) [PMID 20697350]; VGF (IntAct) [PMID 24947832]; VGLL4 (IntAct/BioGRID) [PMID 24947832, 29513927].